BAK1 (Homo sapiens): relations recorded in curated interaction databases

BAK1 interacts with A2ML1 (BioGRID) [PMID 33961781]; ABCB10 (BioGRID) [PMID 22939629]; ACTR2 (IntAct/BioGRID) [PMID 17353931]; AKAP13 (IntAct/BioGRID) [PMID 17353931]; AMY1A (BioGRID) [PMID 33961781]; AMY1B (BioGRID) [PMID 33961781]; AMY1C (BioGRID) [PMID 33961781]; ARHGDIA (IntAct/BioGRID) [PMID 21900206]; ATXN10 (IntAct) [PMID 32814053]; BAX (IntAct/DIP/BioGRID/HPRD) [PMID 11571294, 15694340, 15901672, 16439990, 17289999, 17606912 and 2 more]; BCL2 (IntAct/BioGRID/HPRD) [PMID 9463381, 11728179, 14980220, 20836993, 26004684, 32064756]; BCL2A1 (IntAct/BioGRID) [PMID 25416956, 32296183]; BCL2L1 (BIND/IntAct/DIP/BioGRID) [PMID 9027312, 9362454, 10085290, 11175750, 11283018, 12137781 and 19 more]; BCL2L10 (BioGRID/HPRD) [PMID 9878060]; BCL2L11 (IntAct/DIP) [PMID 19293378, 23374347]; BCL2L2 (IntAct/BioGRID) [PMID 10381646, 25115399, 25416956, 32296183]; BCL2L2-PABPN1 (IntAct/BioGRID) [PMID 10381646, 25115399, 25416956, 32296183]; BECN1 (IntAct) [PMID 17446862]; BID (IntAct/DIP/BioGRID/HPRD) [PMID 10950869, 12624108, 23604079, 23782464, 25408501]; DBN1 (IntAct/BioGRID) [PMID 21900206]; DFFA (IntAct/BioGRID) [PMID 17353931]; DMWD (IntAct) [PMID 32814053]; ERN1 (HPRD) [PMID 16645094]; FBL (IntAct/BioGRID) [PMID 17353931]; FRYL (IntAct/BioGRID) [PMID 17353931].
BAK1 interacts with GIMAP5 (BioGRID) [PMID 16509771]; GRN (IntAct) [PMID 32814053]; HERC1 (BioGRID) [PMID 25408501]; HSD17B4 (BioGRID) [PMID 21988832]; HSPB1 (IntAct) [PMID 32814053]; HSPD1 (BioGRID/HPRD) [PMID 12070120]; JPH3 (IntAct) [PMID 32814053]; KIF1B (IntAct) [PMID 32814053]; KRT31 (IntAct/BioGRID) [PMID 17353931]; MAPK8 (BioGRID) [PMID 19910452]; MCL1 (IntAct/DIP/BioGRID) [PMID 10837489, 15077116, 15637055, 15694340, 15901672, 17097560 and 20 more]; MFN1 (IntAct/DIP/HPRD) [PMID 17606912, 19168699]; MFN2 (IntAct/DIP) [PMID 17606912, 19168699]; MT-ND5 (BioGRID) [PMID 25115399]; MYCBP2 (IntAct/BioGRID) [PMID 17353931]; NFKBIB (BioGRID) [PMID 8887627]; PSEN2 (IntAct) [PMID 32814053]; RNF11 (IntAct) [PMID 32814053]; RNF4 (BioGRID) [PMID 29180619]; RTL10 (IntAct) [PMID 23055042]; SOD1 (IntAct) [PMID 32814053]; SPRED1 (IntAct) [PMID 32814053]; SRRM2 (IntAct/BioGRID) [PMID 17353931]; TOMM40 (BioGRID) [PMID 22939629]; TOMM7 (BioGRID) [PMID 22939629].
BAK1 interacts with TP53 (BIND/BioGRID/HPRD) [PMID 15077116, 21712378, 25408501, 27818144, 32064756]; TSC1 (IntAct) [PMID 32814053]; UBE3A (IntAct) [PMID 9881696]; USP9X (DIP) [PMID 20023629]; VDAC1 (BIND/IntAct/HPRD) [PMID 9843949, 10639121]; VDAC2 (IntAct/BioGRID/HPRD) [PMID 12881569, 17353931]; VIRMA (BioGRID) [PMID 29507755].
BAK1 is in a complex with BCL2L1 (IntAct) [PMID 9020082, 14681455, 15901672, 22515821]; MCL1 (CORUM) [PMID 15077116].